Severe Combined Immunodeficiency
Homo sapiens, PanelApp Australia gene panels (green: diagnostic grade; amber: borderline; red: low evidence)

This panel contains genes associated with severe combined immunodeficiency (SCID), including the following: - SCID with absent T present B cells - SCID with absent T absent B cells Updated with the July 2024 International Union of Immunological Societies Inborn Errors of Immunity Committee classifications. This panel was originally developed for the Melbourne Genomics Immunology Flagship by Dr Vanessa Bryant (Walter and Eliza Hall Institute) and Dr Charlotte Slade (Royal Melbourne Hospital).

Parent terms: is a Immunological disorders

Genes on the panel (29):
- ADA (adenosine deaminase): green, (biallelic; Severe combined immunodeficiency due to ADA deficiency, MIM# 102700; MONDO:0007064) PMID:3007108 PMID:3475710
- AK2 (adenylate kinase 2): green, (biallelic; Reticular dysgenesis MIM# 267500; MONDO:0009973) PMID:19043417 PMID:19043416
- CD247 (CD247 molecule): green, (biallelic; Immunodeficiency 25, MIM# 610163; Absent T cells) PMID:16672702
- CD3D (CD3 delta subunit of T-cell receptor complex): green, (biallelic; Immunodeficiency 19 MIM# 615617) PMID:14602880 PMID:15546002
- CD3E (CD3 epsilon subunit of T-cell receptor complex): green, (biallelic; Immunodeficiency 18 MIM# 615615) PMID:15546002 PMID:28597365
- CORO1A (coronin 1A): green, (biallelic; Immunodeficiency 8, MIM# 615401) PMID:25073507 PMID:2352248
- DCLRE1C (DNA cross-link repair 1C): green, (biallelic; Severe combined immunodeficiency due to DCLRE1C deficiency, MONDO:0011225)
- DMRT2 (doublesex and mab-3 related transcription factor 2): amber, (biallelic; Spondylocostal dysostosis 7, autosomal recessive, MIM# 621523) PMID:29681102
- FOXN1 (forkhead box N1): green, (both monoallelic and biallelic; T-cell immunodeficiency, congenital alopecia, and nail dystrophy, autosomal recessive MIM# 601705; T-cell lymphopenia, infantile, with or without nail dystrophy) PMID:31447097 PMID:18339010
- GTF3A (general transcription factor IIIA): green, (biallelic; herpes simplex encephalitis MONDO:0012521) PMID:36399538
- IL2RG (interleukin 2 receptor subunit gamma): green, (x-linked; Combined immunodeficiency, X-linked, moderate MIM# 312863; Severe combined immunodeficiency, X-linked MIM# 300400) PMID:20301584 PMID:8462096
- IL7R (interleukin 7 receptor): green, (biallelic; severe combined immunodeficiency 104 MIM#608971) PMID:9843216 PMID:19890784
- ITPKB (inositol-trisphosphate 3-kinase B): red, (biallelic; Severe combined immunodeficiency, absent T cells, present B cells and NK cells) PMID:31987846
- JAK3 (Janus kinase 3): green, (biallelic; SCID, autosomal recessive, T-negative/B-positive type MIM# 600802) PMID:14615376 PMID:11668610
- LAT (linker for activation of T cells): green, (biallelic; Immunodeficiency 52, MIM#	617514) PMID:27522155 PMID:27242165
- LCP2 (lymphocyte cytosolic protein 2): amber, (biallelic; Immunodeficiency 81, MIM# 619374; Severe combined immunodeficiency) PMID:33231617
- LIG1 (DNA ligase 1): green, (biallelic; Immunodeficiency 96, MIM# 619774)
- LIG4 (DNA ligase 4): green, (biallelic; LIG4 syndrome MIM# 606593; T-/B-lymphocytopaenia) PMID:27717373 PMID:10911993
- NHEJ1 (non-homologous end joining factor 1): green, (biallelic; Severe combined immunodeficiency with microcephaly, growth retardation, and sensitivity to ionizing radiation, MIM# 611291; MONDO:0012650) PMID:16439204 PMID:16439205
- NUDCD3 (NudC domain containing 3): green, (biallelic; Severe combined immunodeficiency; omenn syndrome)
- PAX1 (paired box 1): green, (biallelic; Otofaciocervical syndrome 2 with T-cell deficiency, MIM #615560)
- POLD3 (DNA polymerase delta 3, accessory subunit): amber, (biallelic; Immunodeficiency 122, MIM# 620869) PMID:37030525 PMID:36395985
- PRKDC (protein kinase, DNA-activated, catalytic subunit): green, (biallelic; Immunodeficiency 26, with or without neurologic abnormalities MIM# 615966; Absent T and B cells) PMID:19075392 PMID:23722905
- PSMB10 (proteasome 20S subunit beta 10): red, (monoallelic; Severe combined immunodeficiency, MONDO:0015974, PSMB10-related) PMID:38503300
- PTPRC (protein tyrosine phosphatase receptor type C): green, (biallelic; Severe combined immunodeficiency, T cell-negative, B-cell/natural killer-cell positive MIM# 608971; Hepatitis C virus, susceptibility to MIM# 609532) PMID:11145714 PMID:12073144
- RAC2 (Rac family small GTPase 2): green, (monoallelic; SCID; recurrent bacterial and viral infections) PMID:32198141 PMID:31919089
- RAG1 (recombination activating 1): green, (biallelic; Recombinase activating gene 1 deficiency MONDO:0000572) PMID:26689875 PMID:26186701
- RAG2 (recombination activating 2): green, (biallelic; Recombinase activating gene 2 deficiency MONDO:0000573) PMID:26996199
- TP63 (tumor protein p63): green, (monoallelic; TP63-related ectodermal dysplasia spectrum with limb and orofacial malformations, MONDO:1040001)
